# zf-C2H2

Organism: Caenorhabditis elegans
Source: WormEnrichr library Pfam Domains 2019
Set type: genes whose proteins contain a domain or belong to a family

Genes (10):
- blmp-1 (B lymphocyte-induced maturation protein 1 homolog)
- che-1 (C2H2-type domain-containing protein;Transcription factor che-1)
- hbl-1 (C2H2-type domain-containing protein;Hunchback-like protein)
- mnm-2 (Zinc finger protein mnm-2)
- odd-1 (Protein odd-skipped-related 1)
- odd-2 (Protein odd-skipped-related 2)
- tra-1 (Sex-determining transformer protein 1)
- zag-1 (Zinc finger E-box-binding homeobox protein zag-1)
- zfp-2 (Zinc finger protein zfp-2)
- ztf-30 (Zinc finger transcription factor family protein 30)
